GO0021853 cerebral cortex gabaergic interneuron migration
Homo sapiens, miEAA, miRWalk GO mature

microRNAs (3):
hsa-miR-504-5p, hsa-miR-335-5p, hsa-miR-26b-5p
